# protein expression variant

Organism: Caenorhabditis elegans
Source: WormBase phenotype annotations
Further genes annotated only to more specific terms: 884

Variations in the biogenesis and stability of protein molecules compared to control.

Genes whose perturbation gives this phenotype (46):
- sec-23 (Protein transport protein SEC23): (RNAi) WBPaper00038456
- ccf-1 (CCR4-NOT transcription complex subunit 7): (RNAi) WBPaper00026846
- nhr-40 (Nuclear hormone receptor family member nhr-40): (allele) WBPaper00032009
- lin-10 (Protein lin-10): (allele) WBPaper00003566
- D2045.5 (non-specific serine/threonine protein kinase): (RNAi) WBPaper00024364
- vha-2 (V-type proton ATPase 16 kDa proteolipid subunit c 3): (RNAi) WBPaper00038456
- atx-2 (Ataxin-2 homolog;Sm domain-containing protein): (RNAi) WBPaper00024364
- vha-13 (V-type proton ATPase catalytic subunit A): (RNAi) WBPaper00038456
- ajm-1 (Apical junction molecule;Apical junction molecule ajm-1): (RNAi) WBPaper00006400
- copz-1 (putative coatomer subunit zeta): (RNAi) WBPaper00038456
- ddb-1 (DNA damage-binding protein 1): (RNAi) WBPaper00028868
- npp-8 (Nucleoporin Nup133/Nup155-like C-terminal domain-containing protein;Nucleoporin Nup133/Nup155-like N-terminal domain-containing protein;Nucleoporin_N domain-containing protein): (RNAi) WBPaper00026834
- chc-1 (putative clathrin heavy chain 1): (RNAi) WBPaper00038456
- oig-4 (Immunoglobulin domain-containing protein oig-4): (allele) WBPaper00038066
- glh-2 (ATP-dependent RNA helicase glh-2): (RNAi) WBPaper00026628
- calu-1 (EF-hand domain-containing protein;Reticulocalbin-3): (allele) WBPaper00035135
- icap-1 (Integrin Cytoplasmic domain-Associated Protein homolog): (RNAi) WBPaper00028493
- src-1 (Tyrosine protein-kinase src-1): (RNAi) WBPaper00005878
- vha-19 (V-type proton ATPase subunit S1): (RNAi) WBPaper00038456
- eor-1 (C2H2-type domain-containing protein;Zinc finger protein): (allele) WBPaper00035551
- copg-1 (Coatomer subunit gamma;putative coatomer subunit gamma): (RNAi) WBPaper00038456
- sas-6 (Spindle assembly abnormal protein 6): (RNAi) WBPaper00028493
- oga-1 (protein O-GlcNAcase): (allele) WBPaper00035502
- cam-1 (Tyrosine-protein kinase receptor cam-1): (RNAi) WBPaper00026635
- vha-4 (V-type proton ATPase 21 kDa proteolipid subunit c''): (RNAi) WBPaper00038456
- F53G12.4 (LisH domain-containing protein): (RNAi) WBPaper00024364
- ehbp-1 (EH domain-binding protein 1): (RNAi) WBPaper00036404
- pod-2 (acetyl-CoA carboxylase;biotin carboxylase): (RNAi) WBPaper00038215
- copb-1 (Coatomer subunit beta): (RNAi) WBPaper00038456
- sec-24.1 (Protein transport protein Sec24C): (RNAi) WBPaper00038456
- unc-45 (UNC-45/Cro1/She4 central domain-containing protein): (allele) WBPaper00040187
- sar-1 (Small COPII coat GTPase SAR1): (RNAi) WBPaper00038456
- glh-1 (ATP-dependent RNA helicase glh-1): (RNAi) WBPaper00026628
- soc-1 (Multisubstrate adapter protein soc-1): (RNAi) WBPaper00026635
- snap-29 (Soluble NSF attachment protein 29): (RNAi) WBPaper00038456
- gld-1 (Female germline-specific tumor suppressor gld-1): (RNAi) WBPaper00013507
- elt-1 (GATA-type domain-containing protein;Transcription factor elt-1): (RNAi) WBPaper00004780
- vha-9 (putative V-type proton ATPase subunit F): (RNAi) WBPaper00038456
- daam-1 (FH2 domain-containing protein): (RNAi) WBPaper00005822
- mex-3 (Growth-regulating factor;K Homology domain-containing protein): (RNAi) WBPaper00013507; (RNAi) WBPaper00024364
- copb-2 (putative coatomer subunit beta'): (RNAi) WBPaper00038456
- egl-15 (Myoblast growth factor receptor egl-15;receptor protein-tyrosine kinase): (RNAi) WBPaper00026635
- vha-1 (V-type proton ATPase 16 kDa proteolipid subunit c 1): (RNAi) WBPaper00038456
- npp-5 (Nuclear pore complex protein 5): (allele) WBPaper00040620
- par-3 (PDZ domain-containing protein;Partitioning defective protein 3): (RNAi) WBPaper00024262
- rab-5 (small monomeric GTPase): (RNAi) WBPaper00036404

Identifier: WBPhenotype:0000112
Parent terms: is a gene expression variant
Child terms with annotated genes: translation variant (31); electrophoretic variant protein (5); antibody staining variant (212); protein modification variant (190); level of protein expression variant (397); pattern protein expression variant (343)
